hereditary sensory neuropathy type 1F
Caenorhabditis elegans, Alliance of Genome Resources disease annotations

A hereditary sensory and autonomic neuropathy type 1 characterized by distal sensory impairment that appears during the second or third decade of life, resulting in painless ulceration of the feet with poor healing, which can progress to osteomyelitis, bone destruction, and amputation that has material basis in heterozygous mutation in the ATL3 gene on chromosome 11q13.

Identifier: DOID:0070154
Synonyms: hereditary sensory neuropathy type IF; HSN 1F; HSN1F; HSN IF
Parent terms: is a hereditary sensory and autonomic neuropathy type 1
Evidence codes: IEA electronic annotation

Associated genes (1):
- atln-1 (GB1/RHD3-type G domain-containing protein): implicated via orthology, IEA based on ATL3 (Hsa)
